Organism: Homo sapiens
Source: ChEA3 tissue library, pancreas
Content: genes co-expressed with the factor in samples of this tissue

Co-expressed genes (300):
PRSS3P2, CELA3B, IMPDH2, ST6GALNAC4, NLE1, CELA2A, IMPA2, APBA2, EEF1A1P13, EEF1A1P6, SLC43A1, EEF1A1P22, CELA2B, AQP8, TMEM52, CTRL, BHLHA15, CTRC, SERPINI2, EIF3G, RASL10B, EEF1A1P9, EEF1D, MAPKAPK3, GP2,
RPL29, UBQLN4P1, ABC13-47656900H15.1, COQ8A, TKT, PNLIPRP1, GNMT, SLC25A6, RPL18A, RACK1, SYCN, TRHDE, IFRD2, ACTN2, RP11-101E3.5, GCAT, RASGEF1C, RPSAP14, RIMS3, XRCC6P2, RPL35, EEF1A1P12, SLC39A5, GSC, ALDH4A1,
VPS51, VPS4A, CTC-232H10.1, DDX49, RP5-1057J7.1, AC024592.12, RP11-343C2.9, RP11-343C2.11, RPS26P6, TUBB6, DYSF, NUP93, CTD-2233C11.3, RPS16P9, LRRC8E, SDHAP3, ASPNAT, CEL, EEF2, EIF3FP3, PALD1, GDF1, RP11-110J1.2, GNAL, ASB13,
PHB2, AC243587.1, HMGN2P5, RPL29P7, HMGA1P1, ELK1, MAF1, PABPC4, RPL8, KLK1, TRIM60P11Y, PES1, NF1P9, RP11-889L3.4, STIP1P3, ELAC2, SYT6, NRBP1, RPL7AP11, C8orf58, AC079250.1, PUF60, HRH3, RPS5P2, BCAR1P1,
FANCD2P2, ST6GALNAC6, UBAC1, GRK6P1, SDHA, FANCE, AHCY, RP11-529K1.3, GS1-184P14.2, CTRB1, REG3G, RPS15P5, IPO4, PFN1P1, RANP1, EEF1G, NOB1, CPNE2, GOT2, EPOP, EIF3D, RP11-393N4.2, TEAD4, EEF1A1P7, RP11-294C11.7,
HPS6, CRTAP, ANKRD26P3, RPL41P2, IMP4, RPSAP49, LHX2, WIPI2, ECSIT, DENND1A, WDR46, TTI2, HMGN2P3, RPLP0, NF1P2, LPAR3, PLA2G1B, WDR5, KRTAP6-3, CAD, SCAP, RPSA, ADCY3, IGHVIII-20-2, SUV39H1,
TMEM97, AC005722.4, PRMT1, GPX1P2, RIMS1, AL356585.1, AL356585.2, RPS2P7, CELA3A, GCDH, RRP9, PPIAP3, ATP5PDP2, PRR9, CHRNA6, OR11J5P, CCDC86, TMEM114, OR4N4, KRTAP6-2, AD000091.3, LRP3, XPOTP1, UCP1, PTDSS1,
MUCL1, SDAD1P4, RPSAP4, TCAP, CYC1, PIGUP1, RP11-312J18.5, RPS2P46, KRT18P19, HNRNPLP2, RP11-1036F1.1, RP11-185J20.2, AMY2B, NF1P1, RPS10P21, RP11-810K23.10, EIF4A1P5, PAGE4, STATH, RP11-294C11.11, LIX1, RASL11B, CBY2, HSP90AB2P, RP11-805F19.4,
RP11-810K23.9, POC1A, PTF1A, FDX1P1, CCN3, ZKSCAN7P1, RPL37P6, RPL10AP2, POLDIP2, KATNB1, XPO5, EEF1DP1, OR4N3P, RP11-1037D22.1, CSN1S2AP, NADK2, CEBPA, EEF1A1P4, CSN2, RPS23P8, RP4-738P11.3, AC171558.1, POLD2, AGXT2, APCDD1,
C20orf141, CTB-162E12.1, RP11-413N13.1, SHMT2, CCDC22, HYI, HSPA12A, AC007969.5, KARS1, GTF3C5, HDHD5, CTA-313A17.3, UQCRC1, RP11-546M4.1, CTC-447K7.1, NOC2LP2, SNX17, PSPC1P2, HSPA9P1, PLCZ1, RP11-219G10.1, KIF26A, TIMCCP1, RP11-545E8.1, PRSS2,
NOP56P1, NKD1, NOA1, KRT8P51, ENPP3, TM4SF19-DYNLT2B, PM20D1, LRRC47, RP11-173E2.1, AKR7A3, ENTR1, TPRN, MRPS2, UBE2CP4, NEUROG2, KCNJ5, TPM3P8, PRELID1, RP5-862K6.4, RP11-82H13.2, SAMD13, HNRNPA1P34, DKK4, GRIK4, STARD3,
AC243734.1, CCDC71, TATDN2P3, ACAN, ASNSP6, CASP9, CTD-2301A4.1, AC092718.1, HYAL3, SF3B3, RPLP0P6, SETP21, MON1A, ACOX3, NUGGC, CKS1BP7, OR7E101P, FASTKD4, CARM1, RP11-543B16.1, TBXT, RP11-286H14.4, C20orf204, ADAMTS17, MCM2

Transcription factor: KLF15 (KLF transcription factor 15)
